Disease: pituitary gland disease
Species: Drosophila melanogaster
Database: Alliance of Genome Resources disease annotations
Description: An endocrine system disease that is located in the pituitary gland.
Identifier: DOID:53
Synonyms: Adenohypophyseal Disease; adenohypophyseal diseases; Anterior Pituitary Disease; anterior pituitary diseases; Hypophyseal Disorder; hypophyseal disorders
Parent terms: is a hypothalamic disease; is a endocrine system disease
Child terms with annotated genes: hyperpituitarism (8); Pituitary Neoplasms (17); hypopituitarism (26); diabetes insipidus (16)
Evidence codes: IEA electronic annotation

Associated genes (7):
- Rbf2 (Retinoblastoma-family protein 2): marker via orthology, IEA based on Rb1 (Rno)
- Pkc53E (Protein C kinase 53E): implicated via orthology, IEA based on PRKCA (Hsa)
- inaC (inactivation no afterpotential C): implicated via orthology, IEA based on PRKCA (Hsa)
- Galphas (G protein alpha subunit s): implicated via orthology, IEA based on GNAS (Hsa)
- Mnn1 (Menin 1): implicated via orthology, IEA based on MEN1 (Hsa)
- HnRNP-K (Heterogeneous nuclear ribonucleoprotein K): marker via orthology, IEA based on Hnrnpk (Rno)
- SF2 (Splicing factor 2): marker via orthology, IEA based on SRSF1 (Hsa)

Further genes annotated to more specific terms (65):
Stim, Myc, Lim3, conv, Pdh, dap, Drip, Eglp1, ci, Usp8, Ndae1, CG1847, atk, Dop2R, mt:ND1, ClC-a, Egfr, CG44249, Eglp2, Cisd2, dally, slbo, SdhA, CG42346, MAGE,
CG18095, dpp, ple, Sirt1, Cyfip, 7B2, cDIP, robo1, SoxN, Prip, Uro, byn, Dna2, Gprk1, CG4842, MRP, tau, Bre1, CG7560, toe, Adhr, eIF2γ, CG32532, CG15696, Cad87A,
CG18814, robo2, Prps, CG8841, Fbp2, wfs1, DAT, Eglp3, Eglp4, CG7724, Btk, robo3, D, oc, eyg
